PD181998
Homo sapiens, Probes & Drugs

Targets (4):
- GRIN1 (glutamate ionotropic receptor NMDA type subunit 1): cellular pActivity 4.75
- GRIN2A (glutamate ionotropic receptor NMDA type subunit 2A): cellular pActivity 4.75
- GRIN2B (glutamate ionotropic receptor NMDA type subunit 2B): cellular pActivity 7.35
- GRIN2C (glutamate ionotropic receptor NMDA type subunit 2C): cellular pActivity 4.41
